Disease: Stargardt disease 4
Species: Homo sapiens
Database: Rat Genome Database disease ontology annotations
Description: A stargardt disease that is characterized by decreased central vision, atrophy of the macula and underlying retinal pigment epithelium, and frequent presence of prominent flecks in the posterior pole of the retina and has material basis in heterozygous mutation in the prominin-1 gene on chromosome 4p15.
Identifier: DOID:0061239
Synonyms: STGD4
Parent terms: is a Stargardt disease
Evidence codes: EXP inferred from experiment; IAGP association of genotype and phenotype

Genes annotated directly (1):
- PROM1 (prominin 1): EXP from CTD; IAGP from ClinVar; IAGP from OMIM; 3 more
